Phenotype: decreased histone H3-K9 acetylation at protein coding gene during vegetative growth
Species: Schizosaccharomyces pombe
Database: PomBase single-locus phenotype annotations
Description: A cellular process phenotype observed in the vegetative growth phase of the life cycle in which acetylation of lysine at position 9 of histone H3 in regions containing protein-coding genes occurs to a lower extent than normal.
Identifier: FYPO:0007217
Synonyms: decreased histone H3-K9 acetylation at protein-coding gene during vegetative growth; decreased histone H3K9 acetylation at protein coding gene during vegetative growth; reduced histone H3-K9 acetylation at protein coding gene during vegetative growth
Parent terms: is a decreased histone H3-K9 acetylation during vegetative growth

Genes whose perturbation gives this phenotype (3):
- alp13 (Clr6 histone deacetylase complex, chromodomain subunit Alp13/Eaf3): alp13delta (deletion, Chromatin immunoprecipitation experiment) PMID:21211723
- ell1 (RNA polymerase II transcription elongation factor Ell1): ell1delta (deletion, Chromatin immunoprecipitation experiment) PMID:33533152
- gcn5 (SAGA complex histone acetyltransferase catalytic subunit Gcn5): gcn5delta (deletion, Chromatin immunoprecipitation experiment) PMID:31260531
